NFKB2 (nuclear factor kappa B subunit 2)
Homo sapiens, ChEA3 tissue library, muscle

Content: genes co-expressed with the factor in samples of this tissue

Co-expressed genes (300):
RELB, NFKBIE, SLC2A6, TNFAIP2, CD83, DRD4, ZNF469, CLIP2, NFKB1, TRAF3, CPNE8, TNFAIP3, TNFRSF10B, DLGAP3, NUAK2, TBC1D10A, HS3ST3B1, P4HB, ASPHD1, EVX1, ARSI, TNFRSF18, APBA2, ARHGEF3, NFKBIZ,
ZC3H12A, SLC39A2, FKBP10, FSCN1, EBI3, ARFGAP1, COTL1, PRMT2IP, ELOVL2, LRRC3, ICAM1, ZSWIM4, GGT1, VAV2, LIMD2, MFHAS1, CSRNP1, CD276, NDUFB4P11, CDR2L, SH3BP1, CARD11, BATF3, LPCAT1, STX5,
PRKCD, CDC42EP5, SEC16A, BCL3, SEZ6L2, GNB2, IKBKE, FLT1, SRC, PTGES, SBNO2, EFNA2, SHB, TLE3, LRFN5, FNDC11, ARHGEF16, RSPO2, EFNB1, DLG4, HOXD12, PLD2, RELA, RP11-736N17.11, RNF145,
SERPINH1, EHD1, TRIM47, ENTREP2, NECAB2, TRAF4, KLF16, SNAPC4, MIER2, VASP, CMIP, ECE1, XPO6, RP11-393M18.5, AMPD2, ANO9, WWC1, MYO9B, CHSY1, SULT4A1, AP2A2, FIGNL2, KDELR1, LMF2, RPL29P19,
PIEZO1, EFHD2, RIPOR1, KCNQ2, ZDHHC18, BAHCC1, IFNGR2, SERP1, MERTK, ETS1, PMP22, POFUT2, ARHGEF1, ATF3, FURIN, CKAP4, NRP2, NYAP1, IMPDH1, SLC22A2, ELOVL5, MOGS, TLNRD1, KLF6, NACC1,
PLOD3, CELSR3, P3H1, GMIP, GFRA3, TP53, SULT1C4, TTLL8, CNTNAP1, MED15, TNC, FJX1, TNFRSF9, AEN, SPINDOC, NUDT10, KLHL17, SCARF2, ADORA2A, ABL1, NECTIN2, TCF7L1, SPATA31E1, FLNB, PPP1R18,
HDAC7, TMEM184B, CBARP, H2AJ, C2CD4C, RSPO4, GAK, CPNE2, IL4R, BET1L, SEPTIN9, LRRC41, HIVEP3, C17orf107, GRIN2D, COL6A2, SLC39A14, PLK3, L1CAM, NAT9, MAP3K11, LRRC8A, FOXF1, TMEM214, SLC25A22,
S1PR3, ITPKC, SEC24A, CNPY3, RPP25, NT5DC2, RRBP1, PRKCSH, CRB2, GUCA1A, COLGALT1, REEP4, RUSF1, SLC52A2, PXDN, SPATA2L, GALNT8, BAIAP2, GPSM3, ATXN2L, CSNK1G2, TOP1MT, SLC37A3, CEP170B, PIM1,
RCE1, EXT1, PLXNA3, CYBA, AP2A1, MAGED4B, CYP2S1, TBX4, TMEFF1, GRINA, TUBB2A, PISD, MDK, PDIA5, NINJ1, GFPT2, MINK1, TRIP6, PES1, CANT1, AFAP1L2, ZC3H7B, BAX, TGIF1, TTLL6,
BBC3, MED22, SH3PXD2B, ERF, CREB3, PUSL1, ABCA4, PPRC1, SLC35A2, TFE3, ZNF598, RIPK2, FAM171A1, NFKBID, SND1, SMOX, PELI1, ARHGDIA, RAB43, ARF3, RAI1, SLC35H1, GPR107, SARM1, NFKBIA,
KCTD11, P3H3, CDR2, NLGN2, TPST1, MCHR1, SLC22A3, MEX3D, GNA12, EVX2, SF3A2, IRAK2, RAB35, FOXP4, RGS19, TTYH3, GATAD2A, PFN1P9, PCNX3, PRKD2, C1orf159, LEMD2, ATP13A1, XBP1, NSMF,
LTB, SH3GL1, CALR, TVP23C-CDRT4, SYNGAP1, PGGHG, HUNK, ZNF513, RP1-85D24.1, BDKRB1, SNAPC2, LRRC75B, NLE1, NADK, GANAB, BOK, RASSF1, HMGA1, ST6GALNAC3, NACAD, OTUD5, RAVER1, CEBPD, ENTPD3, SHISA5
